Benign Familial Convulsion
Homo sapiens, DisGeNET, all sources

UMLS: C3889476
Class: Disease or Syndrome

Score 0.1 to 0.3 (2):
KCNQ2, KCNQ3

Score below 0.1, mostly text-mined (7):
CHRNA4 GJB3 SCN1A SCN1B SCN2A SCN9A KCNQ4
